Organism: Schizosaccharomyces pombe
Source: Gene Ontology annotations
Aspect: biological process
Evidence codes: IBA biological aspect of ancestor; IMP mutant phenotype

Genes annotated directly (5):
- dhc1 (dynein heavy chain, minus-end directed microtubule motor Dhc1): involved in, IMP PMID:10366596
- rec8 (meiotic cohesin complex kleisin subunit Rec8): involved in, IMP PMID:14532136; IMP PMID:35333350
- meu13 (TBPIP family protein): involved in, IMP PMID:11447128; IBA
- wpl1 (WAPL family protein): involved in, IMP PMID:35333350
- mcp6 (horsetail movement protein Hrs1/Mcp6): involved in, IMP PMID:15654021

Further genes annotated to more specific terms (2):
- pli1 (SUMO E3 ligase Pli1)
- rec11 (meiotic cohesin complex STAG protein Rec11)

GO term: homologous chromosome pairing at meiosis
The meiotic cell cycle process where side by side pairing and physical juxtaposition of homologous chromosomes is created during meiotic prophase. Homologous chromosome pairing begins when the chromosome arms begin to pair from the clustered telomeres and ends when synaptonemal complex or linear element assembly is complete.
Identifier: GO:0007129
Parent terms: is a chromosome organization involved in meiotic cell cycle; part of homologous chromosome segregation
Child terms with annotated genes: linear element assembly (2)
